microRNA set: GO0051379 epinephrine binding
Species: Mus musculus
Database: miEAA, miRWalk GO mature

microRNAs (1):
mmu-let-7b-5p
